BVES-related limb-girdle muscular dystrophy ORPHA:476084
Homo sapiens, Enrichr library Orphanet Augmented 2021

Set type: genes associated with a disease
Resource: http://www.orphadata.org/

Genes (101):
- ACTC1 (actin alpha cardiac muscle 1)
- ACTN2 (actinin alpha 2)
- ADAMTS1 (ADAM metallopeptidase with thrombospondin type 1 motif 1)
- ALDH1L2 (aldehyde dehydrogenase 1 family member L2)
- ANK2 (ankyrin 2)
- ANTXR1 (ANTXR cell adhesion molecule 1)
- ARHGEF10 (Rho guanine nucleotide exchange factor 10)
- BEND6 (BEN domain containing 6)
- BMPR1A (bone morphogenetic protein receptor type 1A)
- CACNA2D1 (calcium voltage-gated channel auxiliary subunit alpha2delta 1)
- CALD1 (caldesmon 1)
- CALU (calumenin)
- CAP2 (cyclase associated actin cytoskeleton regulatory protein 2)
- CAVIN4 (caveolae associated protein 4)
- CDH2 (cadherin 2)
- CEP112 (centrosomal protein 112)
- CFL2 (cofilin 2)
- CHST3 (carbohydrate sulfotransferase 3)
- CSRP2 (cysteine and glycine rich protein 2)
- DCBLD2 (discoidin, CUB and LCCL domain containing 2)
- DDR2 (discoidin domain receptor tyrosine kinase 2)
- DIXDC1 (DIX domain containing 1)
- DNAJC18 (DnaJ heat shock protein family (Hsp40) member C18)
- DOCK7 (dedicator of cytokinesis 7)
- DZIP1 (DAZ interacting zinc finger protein 1)
- EML1 (EMAP like 1)
- ENAH (ENAH actin regulator)
- FBN1 (fibrillin 1)
- FBXL7 (F-box and leucine rich repeat protein 7)
- FERMT2 (FERM domain containing kindlin 2)
- FGF2 (fibroblast growth factor 2)
- FHOD3 (formin homology 2 domain containing 3)
- FIGN (fidgetin, microtubule severing factor)
- FKBP14 (FKBP prolyl isomerase 14)
- FKBP7 (FKBP prolyl isomerase 7)
- FLNC (filamin C)
- FLRT2 (fibronectin leucine rich transmembrane protein 2)
- FMN2 (formin 2)
- GDNF (glial cell derived neurotrophic factor)
- GJC1 (gap junction protein gamma 1)
- GPR161 (G protein-coupled receptor 161)
- GXYLT2 (glucoside xylosyltransferase 2)
- IFT81 (intraflagellar transport 81)
- ITGA11 (integrin subunit alpha 11)
- KATNAL1 (katanin catalytic subunit A1 like 1)
- KIRREL1 (kirre like nephrin family adhesion molecule 1)
- LAMA4 (laminin subunit alpha 4)
- LARP6 (La ribonucleoprotein 6, translational regulator)
- LDB3 (LIM domain binding 3)
- LRCH2 (leucine rich repeats and calponin homology domain containing 2)
- LRP12 (LDL receptor related protein 12)
- LRRC49 (leucine rich repeat containing 49)
- MAP1B (microtubule associated protein 1B)
- MMP16 (matrix metallopeptidase 16)
- MPDZ (multiple PDZ domain crumbs cell polarity complex component)
- MSRB3 (methionine sulfoxide reductase B3)
- MXRA7 (matrix remodeling associated 7)
- MYOZ2 (myozenin 2)
- NAV1 (neuron navigator 1)
- NID2 (nidogen 2)
- NLGN1 (neuroligin 1)
- PCDH18 (protocadherin 18)
- PDLIM3 (PDZ and LIM domain 3)
- PDZRN3 (PDZ domain containing ring finger 3)
- PHLDB1 (pleckstrin homology like domain family B member 1)
- POPDC1 (popeye domain cAMP effector 1)
- POPDC3 (popeye domain cAMP effector 3)
- PPFIBP1 (PPFIB scaffold protein 1)
- PPP2R3A (protein phosphatase 2 regulatory subunit B''alpha)
- PRKAA2 (protein kinase AMP-activated catalytic subunit alpha 2)
- PRKD1 (protein kinase D1)
- PRRX1 (paired related homeobox 1)
- PTPN14 (protein tyrosine phosphatase non-receptor type 14)
- PTPRG (protein tyrosine phosphatase receptor type G)
- PYGO1 (pygopus family PHD finger 1)
- RASSF8 (Ras association domain family member 8)
- RBM24 (RNA binding motif protein 24)
- RBMS3 (RNA binding motif single stranded interacting protein 3)
- RILPL1 (Rab interacting lysosomal protein like 1)
- RNF150 (ring finger protein 150)
- SCHIP1 (schwannomin interacting protein 1)
- SCUBE3 (signal peptide, CUB domain and EGF like domain containing 3)
- SFRP1 (secreted frizzled related protein 1)
- SGCB (sarcoglycan beta)
- SMAD9 (SMAD family member 9)
- SPEG (striated muscle enriched protein kinase)
- SRPX (sushi repeat containing protein X-linked)
- SUSD5 (sushi domain containing 5)
- TBX18 (T-box transcription factor 18)
- TENM3 (teneurin transmembrane protein 3)
- TLCD5 (TLC domain containing 5)
- TMEM47 (transmembrane protein 47)
- TPM1 (tropomyosin 1)
- TTC28 (tetratricopeptide repeat domain 28)
- TTL (tubulin tyrosine ligase)
- TTLL7 (tubulin tyrosine ligase like 7)
- TWIST1 (twist family bHLH transcription factor 1)
- VGLL3 (vestigial like family member 3)
- VLDLR (very low density lipoprotein receptor)
- ZBTB8A (zinc finger and BTB domain containing 8A)
- ZFHX4 (zinc finger homeobox 4)
